Organism: Homo sapiens
Source: Harmonizome dataset GO Biological Process Annotations 2023
Set type: biological process
Association: gene-biological process associations from curated gene annotations
Measurement: association by literature curation

Genes (36):
VASH1, TERT, AKT3, KIR2DL4, PNPT1, CGAS, TBX2, YBX1, AMH, RBL1, SIRT1, BMAL1, PTEN, FBXO5, MAP3K3, TP53, HLA-G, RSL1D1, MORC3, FZR1, CDK6, ABI3, ZKSCAN3, TERF2, YPEL3,
NEK6, ARG2, NEK4, EEF1E1, TWIST1, HMGA2, ING2, WNT1, NUAK1, B2M, SIRT6

Gene set: regulation of cellular senescence
Any process that modulates the frequency, rate or extent of cellular senescence. (Gene Ontology, GO_2000772)
Link: http://amigo.geneontology.org/amigo/term/GO_2000772
